# negative regulation of progesterone biosynthetic process

Organism: Sus scrofa
Source: Gene Ontology annotations
Aspect: biological process
Evidence codes: IMP mutant phenotype

Any process that stops, prevents, or reduces the frequency, rate or extent of progesterone biosynthetic process.

Genes annotated directly (1):
- PRL (prolactin): involved in, IMP (occurs in granulosa cell) PMID:24530842

Identifier: GO:2000183
Synonyms: negative regulation of progesterone anabolism; negative regulation of progesterone biosynthesis; negative regulation of progesterone formation; negative regulation of progesterone synthesis
Parent terms: is a negative regulation of steroid biosynthetic process; is a negative regulation of hormone biosynthetic process; is a negative regulation of small molecule metabolic process; is a regulation of progesterone biosynthetic process
Regulates: negatively regulates progesterone biosynthetic process
